Organism: Homo sapiens
Source: Enrichr library DisGeNET
Set type: genes associated with a disease
Resource: https://www.disgenet.org

Genes (80):
- SEPTIN6
- SEPTIN9
- ACHE (acetylcholinesterase (Yt blood group))
- AHR (aryl hydrocarbon receptor)
- ALL1 (Leukemia, acute lymphocytic, susceptibility to, 1)
- BCR (BCR activator of RhoGEF and GTPase)
- CBFB (core-binding factor subunit beta)
- CCND3 (cyclin D3)
- CD14 (CD14 molecule)
- CD34 (CD34 molecule)
- CD38 (CD38 molecule)
- CD6 (CD6 molecule)
- CDC25A (cell division cycle 25A)
- CEBPA (CCAAT enhancer binding protein alpha)
- CEBPZ (CCAAT enhancer binding protein zeta)
- CREBBP (CREB binding lysine acetyltransferase)
- CSF1 (colony stimulating factor 1)
- CSF1R (colony stimulating factor 1 receptor)
- CSF2 (colony stimulating factor 2)
- CSF3 (colony stimulating factor 3)
- CYBB (cytochrome b-245 beta chain)
- DHFR (dihydrofolate reductase)
- EGR1 (early growth response 1)
- EIF4E (eukaryotic translation initiation factor 4E)
- ETS1 (ETS proto-oncogene 1, transcription factor)
- FANCB (FA complementation group B)
- FGFR1 (fibroblast growth factor receptor 1)
- FLI1 (Fli-1 proto-oncogene, ETS transcription factor)
- FLII (FLII actin remodeling protein)
- FLNA (filamin A)
- FLT3 (fms related receptor tyrosine kinase 3)
- FUT4 (fucosyltransferase 4)
- GADD45B (growth arrest and DNA damage inducible beta)
- GATA2 (GATA binding protein 2)
- HOXD11 (homeobox D11)
- HRX (Hyperreflexia)
- IGF1 (insulin like growth factor 1)
- IRF1 (interferon regulatory factor 1)
- KAT6A (lysine acetyltransferase 6A)
- KIT (KIT proto-oncogene, receptor tyrosine kinase)
- KMT2A (lysine methyltransferase 2A)
- KNL1 (kinetochore scaffold 1)
- LILRB4 (leukocyte immunoglobulin like receptor B4)
- LMTK1 (lemur tail kinase 1)
- MAPK1 (mitogen-activated protein kinase 1)
- MCL1 (MCL1 apoptosis regulator, BCL2 family member)
- MDM2 (MDM2 proto-oncogene)
- MLLT10 (MLLT10 histone lysine methyltransferase DOT1L cofactor)
- MLLT11 (MLLT11 transcription factor 7 cofactor)
- MNX1 (motor neuron and pancreas homeobox 1)
- MPO (myeloperoxidase)
- MSE (myelinating Schwann cell element)
- MYB (MYB proto-oncogene, transcription factor)
- MYH11 (myosin heavy chain 11)
- NCF1 (neutrophil cytosolic factor 1)
- NPM1 (nucleophosmin 1)
- NSD1 (nuclear receptor binding SET domain protein 1)
- NUP98 (nucleoporin 98 and 96 precursor)
- OPN1LW (opsin 1, long wave sensitive)
- PAG1 (phosphoprotein membrane anchor with glycosphingolipid microdomains 1)
- PAX5 (paired box 5)
- PCBP4 (poly(rC) binding protein 4)
- PDK1 (pyruvate dehydrogenase kinase 1)
- PLAU (plasminogen activator, urokinase)
- PLN (phospholamban)
- PLSCR1 (phospholipid scramblase 1)
- PRAP1 (proline rich acidic protein 1)
- PRDM16 (PR/SET domain 16)
- PTK2B (protein tyrosine kinase 2 beta)
- RET (ret proto-oncogene)
- RUNX1 (RUNX family transcription factor 1)
- RUNX1T1 (RUNX1 partner transcriptional co-repressor 1)
- SAMD9L (sterile alpha motif domain containing 9 like)
- SIRPA (signal regulatory protein alpha)
- SLC29A2 (solute carrier family 29 member 2)
- TFRC (transferrin receptor)
- TH (tyrosine hydroxylase)
- TMEM132D (transmembrane protein 132D)
- TP53 (tumor protein p53)
- WDR76 (WD repeat domain 76)

Gene set: Acute myelomonocytic leukemia
